GO term: t-UTP complex
Species: Sus scrofa
Database: Gene Ontology annotations
Description: A protein complex that forms a subcomplex of the 90S preribosome and is required for the subsequent assembly of the rest of the preribosome. In S. cerevisiae, it is composed of Utp5p, Utp4p, Nan1p, Utp8p, Utp9p, Utp10 and Utp15p.
Identifier: GO:0034455
Synonyms: Nan1p-containing subcomplex of 90S preribosome
Parent terms: is a nuclear protein-containing complex; part of nucleolus
Aspect: cellular component
Evidence codes: IBA biological aspect of ancestor; IEA electronic annotation

Genes annotated directly (2):
- NOL11 (nucleolar protein 11): part of, IEA
- UTP4 (UTP4 small subunit processome component): part of, IBA; IEA
